# S-adenosyl-L-methionine binding

Organism: Arabidopsis thaliana
Source: Gene Ontology annotations
Aspect: molecular function
Evidence codes: IEA electronic annotation

Binding to S-adenosyl-L-methionine.

Genes annotated directly (1):
- AT5G10070 (RNase L inhibitor protein-like protein): enables, IEA

Identifier: GO:1904047
Parent terms: is a cation binding; is a sulfur compound binding
